Transcription factor: NR5A1 (nuclear receptor subfamily 5 group A member 1)
Species: Homo sapiens
Database: ChEA3 tissue library, skin
Content: genes co-expressed with the factor in samples of this tissue

Co-expressed genes (300):
MMD2, CKB, RP11-85L21.5, RP11-674E16.1, XXBAC-BPGBPG24O18.1, KRT18P26, BRSK2, RP11-175I17.6, SHD, RP11-365O16.1, RP11-574K11.27, RP11-451H23.1, RHBDL3, RP11-321A17.3, COL2A1, ZNF839, RP11-392A14.9, NPB, EFNA2, NEUROG2, NCAN, RP5-994D16.12, DPYSL4, LY6H, SOX3,
TMEM151B, EN2, LRRC4B, SEMA5B, IGDCC3, GSX1, NXPH1, DPYSL5, KLHDC8A, CRB2, SEPTIN3, SMOC1, CNTFR, RP11-216N14.5, MACROH2A2, RP11-713H12.2, IGFBPL1, SCRT1, TMEM121B, EFCC1, MSI1, MDK, KCNQ2, SPSB4, KCNJ4,
MGAT3, MARCKSL1, APC2, RP11-374M1.9, POU3F2, TIMELESS, CTNND2, KDM5D, CNPY1, ISYNA1, CCDC177, FIGNL2, BTBD17, GBX2, CACNG7, NLGN3, ST8SIA2, CTXN1, MAGI1, POU3F4, GDI2P2, WSCD1, KCNC1, SOX1, MEX3A,
CBX2, CELF3, B4GALNT4, RP11-667M19.1, NKAIN4, CPNE4, TUBB2B, PRTG, ZSCAN29, TTYH1, TOX3, PLCH1, ANKRD63, PCDH19, XPO5, BOLA3P1, RP11-364B14.3, RGMA, ABCC8, ZNF48, LRRTM3, SLC2A11, CRMP1, NES, RSAD1,
ASB12, BHLHE23, CDK5RAP3, PTPRZ1, RPRML, APLP1, LYPD6, SALL2, ST6GALNAC5, CENPV, PPM1E, SOX11, NKAIN1, RFX4, FGFBP3, ZBTB12, DHRS4L1, RP11-75A9.1, LRRC55, ILDR2, HIC2, RP11-576C12.1, KLHL14, CACNG4, FAM171A2,
CSPG5, RP11-686D22.3, DTX4, NEFM, TRIM24, PODXL2, TRIM65, RP11-486G15.1, PHF21B, PRR36, HNRNPUP1, CPSF4, PEG10, TAAR3P, P2RX2, PARP1, FXYD6, NRGN, ARVCF, NXPH2, SMO, KCNH8, POU3F3, CRHR1, USP49,
IGF2BP1, ZSCAN1, PAX5, PVALB, AC060834.2, ILF3, TTBK1, NASP, BSN, TUBA1A, GALP, NUP210, ZNF423, CADM4, NIPSNAP1, BASP1P1, GBX1, TRAPPC13P1, PRDM12, CRABP1, LMNB1, CAMKV, CRYGD, CELSR3, PTPRD,
C16orf96, HBS1L, PCDH8, LYPD6B, TMEM200C, PBX2, PLPPR3, MCM2, STMN3, PAX7, RCOR2, LGI2, SMARCB1, DIS3L, LIG1, CTC-398G3.6, RP11-96L14.8, AC007228.8, PDZD4, AC007326.9, PRR35, ENHO, GDF1, PATZ1, RPRM,
LRIG1, PDE9A, SHISA8, BTBD8, SNAI1P1, DUX4L45, OGDHL, CASKIN1, RP1-161N10.1, DOT1L, RBMX2, REEP2, ADGRL2, BRPF3, MAGEL2, CNIH2, SHISA7, CALY, HNRNPAB, AC008171.1, KLHL25, MCM7, VDAC1P4, EPCIP, CALB1,
PSPC1, NEFL, RPS16P8, C1orf50, MTTP, FOXP4, LLGL1, SLC8A3, GREB1L, BTBD18, GDI1, RAC3, TMSB15A, DHFR, CYFIP2, EPHA7, PNCK, RBM38, DCC, SOX21, SMARCA4, GXYLT1P3, PREX1, C2orf72, IFT27,
TCF3, CDC25A, FAM131B, NEUROG3, PNMT, CACNG5, E2F1, SMARCD1, NECAB2, HCN4, PCDH15, PRMT1, ENPP7P4, HRH3, GSTM3P1, HDAC2, PNMA2, RP11-20L24.1, HMX1, CEP250, EMX1, SOX2, ZIC2, RP11-281O15.7, ASCL1,
PIP5K1B, HNRNPC, NELL2, DLX1, KLHL23, GREB1, HPCAL4, FANCI, TSPAN11, DNAJC27, GAP43, KIF5C, RP11-434H6.2, TMEM178B, PTOV1, PURG, RNF220, SNRNP200, AKAP1, KCNH2, SULT4A1, VSX2, C8orf89, ABCA3, WDR6
